Organism: Homo sapiens
Source: PTMsigDB
Category: kinase substrate sites curated by PhosphoSitePlus

Substrates and sites (19):
- TRAF3 (TNF receptor associated factor 3): Y446; S349; Y116
- EIF4EBP1 (eukaryotic translation initiation factor 4E binding protein 1): T41; T50
- TARDBP (TAR DNA binding protein): S379; S410; S403; S404; S409
- CTNND1 (catenin delta 1): S268; S268
- APC (APC regulator of Wnt signaling pathway): S1279; S1392
- PRKD2 (protein kinase D2): S244
- CSNK1E (casein kinase 1 epsilon): S323; T407; S408; S368; S405; T334; T337; T325
- NCOA3 (nuclear receptor coactivator 3): S102
- TRPM4 (transient receptor potential cation channel subfamily M member 4): S839
- CTNNB1 (catenin beta 1): S45
- DVL3 (dishevelled segment polarity protein 3): S311; S633; S639; S612; S642; S636; S611; S643; S280
- SNAI1 (snail family transcriptional repressor 1): S104; S107
- FZD6 (frizzled class receptor 6): S648
- PER2 (period circadian regulator 2): S662; S668; S665; S480
- NR3C2 (nuclear receptor subfamily 3 group C member 2): T800
- LRP6 (LDL receptor related protein 6): S1420; S1431; S1490
- RAD17 (RAD17 checkpoint clamp loader component): T681
- DVL2 (dishevelled segment polarity protein 2): S143; T224
- CDH1 (cadherin 1): S844

Kinase: CK1E/CSNK1E
